Relations of Homo sapiens GPNMB in MSigDB transcription factor motif sets, through Pathway Commons

GPNMB has its expression controlled by JUN; SREBF1.